# Human rhinovirus B4 1D (VP1)

Organism: Homo sapiens
Source: Enrichr library Virus-Host PPI P-HIPSTer 2020
Set type: human proteins that interact, or are predicted to interact, with a virus or viral protein
Resource: http://phipster.org/

Genes (34):
- ARHGEF4 (Rho guanine nucleotide exchange factor 4)
- ATM (ATM serine/threonine kinase)
- B2M (beta-2-microglobulin)
- BAG3 (BAG cochaperone 3)
- BRCA1 (BRCA1 DNA repair associated)
- CD101 (CD101 molecule)
- CD4 (CD4 molecule)
- CD8A (CD8 subunit alpha)
- CD8B (CD8 subunit beta)
- CSNK2A1 (casein kinase 2 alpha 1)
- DIAPH1 (diaphanous related formin 1)
- ELAVL1 (ELAV like RNA binding protein 1)
- EP300 (EP300 lysine acetyltransferase)
- EZR (ezrin)
- FASLG (Fas ligand)
- FN1 (fibronectin 1)
- GRB2 (growth factor receptor bound protein 2)
- HAPLN1 (hyaluronan and proteoglycan link protein 1)
- ICAM1 (intercellular adhesion molecule 1)
- ICOS (inducible T cell costimulator)
- KIR3DS1 (killer cell immunoglobulin like receptor, three Ig domains and short cytoplasmic tail 1)
- LILRB1 (leukocyte immunoglobulin like receptor B1)
- LILRB2 (leukocyte immunoglobulin like receptor B2)
- NPM1 (nucleophosmin 1)
- SCN2B (sodium voltage-gated channel beta subunit 2)
- SRC (SRC proto-oncogene, non-receptor tyrosine kinase)
- SRPK2 (SRSF protein kinase 2)
- STAT1 (signal transducer and activator of transcription 1)
- STAT3 (signal transducer and activator of transcription 3)
- SUMO1 (small ubiquitin like modifier 1)
- TIMD4 (T cell immunoglobulin and mucin domain containing 4)
- VARS1 (valyl-tRNA synthetase 1)
- VCAM1 (vascular cell adhesion molecule 1)
- VSTM2B (V-set and transmembrane domain containing 2B)
